Organism: Bos taurus
Source: Gene Ontology annotations
Aspect: biological process
Evidence codes: IEA electronic annotation

Genes annotated directly (2):
- EPRS1 (glutamyl-prolyl-tRNA synthetase 1): involved in, IEA
- PARS2: involved in, IEA

GO term: prolyl-tRNA aminoacylation
The process of coupling proline to prolyl-tRNA, catalyzed by prolyl-tRNA synthetase. The prolyl-tRNA synthetase is a class-II synthetase. The activated amino acid is transferred to the 3'-OH group of a methionine-accetping tRNA.
Identifier: GO:0006433
Parent terms: is a tRNA aminoacylation for protein translation
